Gene set: Atrophy Of The Spinal Cord
Species: Homo sapiens
Database: Harmonizome dataset DisGeNET Gene-Disease Associations
Link: https://www.disgenet.org/browser/0/1/0/C1389102
Set type: disease
Association: gene-disease associations curated from genetic association studies
Measurement: genetic association by data aggregation from genome-wide association and other genetic association studies

Genes (13):
- GFAP (glial fibrillary acidic protein)
- CYP7B1 (cytochrome P450 family 7 subfamily B member 1)
- WASHC5 (WASH complex subunit 5)
- CISH (cytokine inducible SH2 containing protein)
- PNPLA6 (patatin like domain 6, lysophospholipase)
- ALDH18A1 (aldehyde dehydrogenase 18 family member A1)
- AIF1 (allograft inflammatory factor 1)
- DNAJC3 (DnaJ heat shock protein family (Hsp40) member C3)
- CCT5 (chaperonin containing TCP1 subunit 5)
- FA2H (fatty acid 2-hydroxylase)
- LMNB1 (lamin B1)
- MFN2 (mitofusin 2)
- SMN1 (survival of motor neuron 1, telomeric)
